Organism: Drosophila melanogaster
Source: Gene Ontology annotations
Aspect: molecular function
Evidence codes: ISM sequence model

Genes annotated directly (3):
- tRNA:Ala-CGC-1-1 (transfer RNA:Alanine-CGC 1-1): enables, ISM PMID:26673694
- tRNA:Ala-CGC-1-2 (transfer RNA:Alanine-CGC 1-2): enables, ISM PMID:26673694
- tRNA:Ala-CGC-1-3 (transfer RNA:Alanine-CGC 1-3): enables, ISM PMID:26673694

GO term: GCG codon-amino acid adaptor activity
A triplet codon-amino acid adaptor activity that recognizes a GCG codon.
Identifier: GO:0033456
Parent terms: is a triplet codon-amino acid adaptor activity
